PMC5882306 F4
Homo sapiens, Enrichr library PFOCR Pathways 2023

Study: PMC5882306
Set type: genes read from a pathway figure of a published paper
Resource: https://pfocr.wikipathways.org/

Genes (19):
ATM, BAD, BAX, BID, CBL, CD2, CYCS, FADD, GRB2, GRP, MAX, MYC, NCSTN, NLK, RBL1, SRC, SUFU, UNK, WNT1
